Organism: Homo sapiens
Source: Alliance of Genome Resources disease annotations
Evidence codes: IAGP association of genotype and phenotype

Associated genes (1):
- MPZ (myelin protein zero): implicated, IAGP

Disease: Charcot-Marie-Tooth disease dominant intermediate D
A Charcot-Marie-Tooth disease intermediate type that has material basis in heterozygous mutation in the myelin protein-zero gene (MPZ) on chromosome 1q23.
Identifier: DOID:0110200
Synonyms: autosomal dominant intermediate Charcot-Marie-Tooth disease type D; Charcot-Marie-Tooth Neuropathy, Dominant Intermediate D; CMTDID; DI-CMTD
Parent terms: is a Charcot-Marie-Tooth disease intermediate type; is a autosomal dominant disease
